ABalappaapp
Caenorhabditis elegans, WormBase anatomy annotations

embryonic cell

Identifier: WBbt:0005963
Parent terms: is a apoptotic cell; is a embryonic cell

Genes expressed here (5):
- egl-1 (Programmed cell death activator egl-1): WBPaper00046563
- egl-18 (Putative transcription factor egl-18): WBPaper00004833
- elt-6 (Transcription factor elt-6): WBPaper00004833
- hcp-3 (Histone H3-like centromeric protein hcp-3): uncertain, WBPaper00005281
- unc-3 (Transcription factor unc-3): WBPaper00046563
